# resistance to chemicals: decreased (geldanamycin)

Organism: Saccharomyces cerevisiae S288C
Source: Saccharomyces Genome Database phenotype annotations

Genes whose perturbation gives this phenotype (108):
- APL5 (Apl5p): null, homozygous diploid, systematic mutation set PMID:24360837
- APL6 (AP-3 complex subunit beta): null, homozygous diploid, systematic mutation set PMID:24360837
- APM3 (Apm3p): null, homozygous diploid, systematic mutation set PMID:24360837
- APS3 (Aps3p): null, homozygous diploid, systematic mutation set PMID:24360837
- ARF1 (Arf family GTPase ARF1): null, homozygous diploid, systematic mutation set PMID:24360837
- ARL1 (Arf family GTPase ARL1): null, homozygous diploid, systematic mutation set PMID:24360837
- ARL3 (Arf family GTPase ARL3): null, homozygous diploid, systematic mutation set PMID:24360837
- BEM4 (Bem4p): null, homozygous diploid, systematic mutation set PMID:24360837
- BRO1 (Bro1p): null, homozygous diploid, systematic mutation set PMID:24360837
- CAF130 (CCR4-NOT core subunit CAF130): null, heterozygous diploid, systematic mutation set PMID:24360837
- CCW12 (Ccw12p): null, homozygous diploid, systematic mutation set PMID:24360837
- CCZ1 (Ccz1p): null, homozygous diploid, systematic mutation set PMID:24360837
- CDC20 (ubiquitin-protein transferase activating protein CDC20): null, heterozygous diploid, systematic mutation set PMID:24360837
- CDC26 (anaphase promoting complex subunit CDC26): null, homozygous diploid, systematic mutation set PMID:24360837
- CHP1 (ribosome-associated Tef1p biogenesis chaperone CHP1): null, homozygous diploid, systematic mutation set PMID:24360837
- CHS5 (Chs5p): null, homozygous diploid, systematic mutation set PMID:24360837
- CKA1 (casein kinase 2 catalytic subunit CKA1): null, homozygous diploid, systematic mutation set PMID:24360837
- CKA2 (casein kinase 2 catalytic subunit CKA2): null, homozygous diploid, systematic mutation set PMID:24360837
- CNM67 (Cnm67p): null, homozygous diploid, systematic mutation set PMID:24360837
- CST6 (Cst6p): null, homozygous diploid, systematic mutation set PMID:24360837
- CTF13 (Ctf13p): null, heterozygous diploid, systematic mutation set PMID:24360837
- CYB5 (Cyb5p): null, homozygous diploid, systematic mutation set PMID:24360837
- DFG16 (Dfg16p): null, homozygous diploid, systematic mutation set PMID:24360837
- DID4 (ESCRT-III subunit protein DID4): null, homozygous diploid, systematic mutation set PMID:24360837
- EDE1 (Ede1p): null, homozygous diploid, systematic mutation set PMID:24360837
- ERG5 (C-22 sterol desaturase): null, homozygous diploid, systematic mutation set PMID:24360837
- GCD10 (tRNA 1-methyladenosine methyltransferase subunit GCD10): null, heterozygous diploid, systematic mutation set PMID:24360837
- GCD11 (translation initiation factor eIF2 subunit gamma): null, heterozygous diploid, systematic mutation set PMID:24360837
- GLC8 (PP1-complex regulatory subunit GLC8): null, homozygous diploid, systematic mutation set PMID:24360837
- HDA2 (Hda2p): null, homozygous diploid, systematic mutation set PMID:24360837
- HSP82 (Hsp90 family chaperone HSP82): conditional, classical genetics, permissive temperature (25°C) PMID:14622256
- HXT12 (pseudo): null, homozygous diploid, systematic mutation set PMID:24360837
- KRE6 (beta-glucan synthesis-associated protein KRE6): null, homozygous diploid, systematic mutation set PMID:24360837
- MAK10 (Mak10p): null, homozygous diploid, systematic mutation set PMID:24360837
- MED1 (Med1p): null, homozygous diploid, systematic mutation set PMID:24360837
- MFT1 (Mft1p): null, homozygous diploid, systematic mutation set PMID:24360837
- MIG1 (transcription factor MIG1): null, homozygous diploid, systematic mutation set PMID:24360837
- MLO127 (Mlo127p): null, heterozygous diploid, systematic mutation set PMID:24360837
- MON1 (guanine nucleotide exchange factor MON1): null, homozygous diploid, systematic mutation set PMID:24360837
- MSN5 (karyopherin MSN5): null, homozygous diploid, systematic mutation set PMID:24360837
- MUP3 (Mup3p): null, heterozygous diploid, systematic mutation set PMID:24360837
- PCT1 (choline-phosphate cytidylyltransferase): null, heterozygous diploid, systematic mutation set PMID:24360837
- PDR5 (ATP-binding cassette multidrug transporter PDR5): null, classical genetics PMID:14622256
- PEP12 (SNAP receptor PEP12): null, homozygous diploid, systematic mutation set PMID:24360837
- PIN4 (Pin4p): null, homozygous diploid, systematic mutation set PMID:24360837
- PMP3 (Pmp3p): null, homozygous diploid, systematic mutation set PMID:24360837
- PRS1 (ribose phosphate diphosphokinase subunit PRS1): null, heterozygous diploid, systematic mutation set PMID:24360837
- PRS3 (ribose phosphate diphosphokinase subunit PRS3): null, homozygous diploid, systematic mutation set PMID:24360837
- PTR2 (Ptr2p): null, homozygous diploid, systematic mutation set PMID:24360837
- RAS2 (Ras family GTPase RAS2): null, homozygous diploid, systematic mutation set PMID:24360837
- REF2 (RNA-processing protein REF2): null, homozygous diploid, systematic mutation set PMID:24360837
- RIM101 (alkaline-responsive transcriptional regulator RIM101): null, homozygous diploid, systematic mutation set PMID:24360837
- RIM13 (Rim13p): null, homozygous diploid, systematic mutation set PMID:24360837
- RIM20 (Rim20p): null, homozygous diploid, systematic mutation set PMID:24360837
- RIM21 (Rim21p): null, homozygous diploid, systematic mutation set PMID:24360837
- RIM8 (Rim8p): null, homozygous diploid, systematic mutation set PMID:24360837
- RIM9 (Rim9p): null, homozygous diploid, systematic mutation set PMID:24360837
- RKR1 (ubiquitin-protein ligase RKR1): null, classical genetics PMID:22593585
- RPL34B (60S ribosomal protein eL34 RPL34B): null, homozygous diploid, systematic mutation set PMID:24360837
- RUD3 (Rud3p): null, homozygous diploid, systematic mutation set PMID:24360837
- RVS167 (amphiphysin): null, homozygous diploid, systematic mutation set PMID:24360837
- SAC3 (Sac3p): null, homozygous diploid, systematic mutation set PMID:24360837
- SAN1 (ubiquitin-protein ligase SAN1): null, classical genetics PMID:22593585
- SGT1 (co-chaperone SGT1): null, heterozygous diploid, systematic mutation set PMID:24360837
- SIN4 (Sin4p): null, heterozygous diploid, systematic mutation set PMID:24360837; null, homozygous diploid, systematic mutation set PMID:24360837
- SKP1 (SCF ubiquitin ligase subunit SKP1): null, heterozygous diploid, systematic mutation set PMID:24360837
- SNF7 (ESCRT-III subunit protein SNF7): null, heterozygous diploid, systematic mutation set PMID:24360837
- SNF8 (ESCRT-II subunit protein SNF8): null, homozygous diploid, systematic mutation set PMID:24360837
- SNO1 (putative pyridoxal 5'-phosphate synthase): null, heterozygous diploid, systematic mutation set PMID:24360837; null, homozygous diploid, systematic mutation set PMID:24360837
- SPO22 (Spo22p): null, heterozygous diploid, systematic mutation set PMID:24360837
- SRN2 (ESCRT-I subunit protein SRN2): null, homozygous diploid, systematic mutation set PMID:24360837
- SSM4 (E3 ubiquitin-protein ligase SSM4): null, classical genetics PMID:22593585
- SSN2 (Ssn2p): null, homozygous diploid, systematic mutation set PMID:24360837
- SSN3 (cyclin-dependent serine/threonine protein kinase SSN3): null, homozygous diploid, systematic mutation set PMID:24360837
- SSN8 (cyclin-dependent protein serine/threonine kinase regulator SSN8): null, homozygous diploid, systematic mutation set PMID:24360837
- STI1 (Hsp90 cochaperone STI1): null, classical genetics PMID:14622256; null, heterozygous diploid, systematic mutation set PMID:24360837; null, homozygous diploid, systematic mutation set PMID:24360837
- STP22 (ubiquitin-binding ESCRT-I subunit protein STP22): null, homozygous diploid, systematic mutation set PMID:24360837
- SYS1 (Sys1p): null, homozygous diploid, systematic mutation set PMID:24360837
- THP1 (Thp1p): null, homozygous diploid, systematic mutation set PMID:24360837
- THP2 (Thp2p): null, homozygous diploid, systematic mutation set PMID:24360837
- UBR1 (E3 ubiquitin-protein ligase UBR1): null, classical genetics PMID:22593585
- VAC8 (protein anchor VAC8): null, homozygous diploid, systematic mutation set PMID:24360837
- VAM3 (SNAP receptor VAM3): null, homozygous diploid, systematic mutation set PMID:24360837
- VAM6 (Vam6p): null, homozygous diploid, systematic mutation set PMID:24360837
- VAM7 (Vam7p): null, homozygous diploid, systematic mutation set PMID:24360837
- VOA1 (Voa1p): null, heterozygous diploid, systematic mutation set PMID:24360837; null, homozygous diploid, systematic mutation set PMID:24360837
- VPH1 (H(+)-transporting V0 sector ATPase subunit a): null, homozygous diploid, systematic mutation set PMID:24360837
- VPS20 (ESCRT-III subunit protein VPS20): null, homozygous diploid, systematic mutation set PMID:24360837
- VPS25 (ESCRT-II subunit protein VPS25): null, homozygous diploid, systematic mutation set PMID:24360837
- VPS27 (ESCRT-0 subunit protein VPS27): null, homozygous diploid, systematic mutation set PMID:24360837
- VPS28 (ESCRT-I subunit protein VPS28): null, homozygous diploid, systematic mutation set PMID:24360837
- VPS3 (CORVET complex subunit VPS3): null, homozygous diploid, systematic mutation set PMID:24360837
- VPS36 (ESCRT-II subunit protein VPS36): null, homozygous diploid, systematic mutation set PMID:24360837
- VPS4 (AAA family ATPase VPS4): null, homozygous diploid, systematic mutation set PMID:24360837
- VPS41 (Vps41p): null, homozygous diploid, systematic mutation set PMID:24360837
- VPS8 (CORVET complex membrane-binding subunit VPS8): null, homozygous diploid, systematic mutation set PMID:24360837
- VPS9 (guanine nucleotide exchange factor VPS9): null, homozygous diploid, systematic mutation set PMID:24360837
- XDJ1 (Xdj1p): null, heterozygous diploid, systematic mutation set PMID:24360837
- YDJ1 (type I HSP40 co-chaperone YDJ1): null, heterozygous diploid, systematic mutation set PMID:24360837
- YDR290W: null, homozygous diploid, systematic mutation set PMID:24360837
- YDR327W: null, heterozygous diploid, systematic mutation set PMID:24360837
- YDR442W: null, homozygous diploid, systematic mutation set PMID:24360837
- YGR122W (uncharacterized protein): null, homozygous diploid, systematic mutation set PMID:24360837
- YKL118W: null, homozygous diploid, systematic mutation set PMID:24360837
- YLR111W (uncharacterized protein): null, homozygous diploid, systematic mutation set PMID:24360837
- YOL050C: null, homozygous diploid, systematic mutation set PMID:24360837
- YPR050C: null, homozygous diploid, systematic mutation set PMID:24360837
- YPT7 (Rab family GTPase YPT7): null, homozygous diploid, systematic mutation set PMID:24360837

Parent terms: is a resistance to chemicals: decreased
